ZINC00027781
Homo sapiens, DSigDB

Evidence: kinase inhibitor profiling, Roche panel

Targets (2):
- AURKB (aurora kinase B): Ki 10.0 nM
- RPS6KB1 (ribosomal protein S6 kinase B1): Ki 2.51189 nM
